cardiac right ventricle morphogenesis
Canis lupus familiaris, Gene Ontology annotations

The process in which the right cardiac ventricle is generated and organized.

Identifier: GO:0003215
Parent terms: is a cardiac ventricle morphogenesis
Child terms with annotated genes: cardiac right ventricle formation (2); right ventricular cardiac muscle tissue morphogenesis (1)
Aspect: biological process
Evidence codes: IEA electronic annotation

Genes annotated directly: involved in, IEA (11):
- BMPR1A (bone morphogenetic protein receptor type 1A)
- FOXH1 (forkhead box H1)
- GATA3 (GATA binding protein 3)
- GATA4 (GATA binding protein 4)
- HEY2 (hes related family bHLH transcription factor with YRPW motif 2)
- ISL1 (ISL LIM homeobox 1)
- JAG1 (jagged canonical Notch ligand 1)
- SEMA3C (semaphorin 3C)
- SOX4 (SRY-box transcription factor 4)
- TBX20 (T-box transcription factor 20)
- TGFB2 (transforming growth factor beta 2)

Further genes annotated to more specific terms (3):
- HAND1 (heart and neural crest derivatives expressed 1)
- HAND2 (heart and neural crest derivatives expressed 2)
- ZFPM2 (zinc finger protein, FOG family member 2)
